Relations of Homo sapiens HTR1F in MSigDB transcription factor motif sets, through Pathway Commons

HTR1F has its expression controlled by FOXJ2; ZEB1.